Organism: Homo sapiens
Source: Gene Ontology annotations
Aspect: biological process
Evidence codes: IEA electronic annotation; ISS sequence or structural similarity

Genes annotated directly (2):
- FFAR4 (free fatty acid receptor 4): involved in, ISS; IEA
- AIMP1 (aminoacyl tRNA synthetase complex interacting multifunctional protein 1): involved in, ISS

GO term: positive regulation of glucagon secretion
Any process that activates or increases the frequency, rate or extent of the regulated release of glucagon.
Identifier: GO:0070094
Synonyms: up regulation of glucagon secretion; up-regulation of glucagon secretion; upregulation of glucagon secretion
Parent terms: is a regulation of glucagon secretion; is a positive regulation of peptide hormone secretion
Regulates: positively regulates glucagon secretion
